Curated gene-disease associations, DisGeNET
Organism: Homo sapiens
Each line gives the genes, then the name.

RB1, MYCN -> Familial Retinoblastoma
LHCGR, INHA, INHBB -> Familial Testotoxicosis
GABRA1, GSTP1, LINGO1 -> Familial Tremor
MYD88 -> Familial Waldenstrom's Macroglobulinaemia
H19 -> Familial Wilms tumor 2
TTR -> Familial amyloid polyneuropathy, type VI
CP, SLC40A1 -> Familial apoceruloplasmin deficiency
APOC2 -> Familial apolipoprotein C-II deficiency
CASR -> Familial benign hypercalcemia
ATP2C1 -> Familial benign pemphigus
PDCD10 -> Familial cerebral cavernous malformation
ADGRE2 -> Familial dermographism
FBN1, ADAMTSL4 -> Familial ectopia lentis
SERPINI1 -> Familial encephalopathy with neuroserpin inclusion bodies
EPOR -> Familial erythrocytosis
TNFRSF11A -> Familial expansile osteolysis
TXNRD2 -> Familial glucocorticoid deficiency
LDLRAP1, ABCG5, ABCG8 -> Familial hypercholesterolemia - homozygous
TDO2 -> Familial hypertryptophanemia
CYP11B2 -> Familial hypoaldosteronism
APOB -> Familial hypobetalipoproteinemia
ADCY10 -> Familial idiopathic hypercalciuria
CHAT, SLC5A7 -> Familial infantile myasthenia
FGF5 -> Familial isolated trichomegaly
ERF -> Familial lambdoid synostosis
OSMR, IL31RA -> Familial lichen amyloidosis
RET, NTRK1, ESR2 -> Familial medullary thyroid carcinoma
LAMB2 -> Familial mesangial sclerosis
DCHS1 -> Familial mitral valve prolapse
CYLD -> Familial multiple trichoepitheliomata
VPS45 -> Familial myelofibrosis
CARD14 -> Familial pityriasis rubra pilaris
EGF, CNNM2 -> Familial primary hypomagnesemia with normocalciuria and normocalcemia
SLC5A2 -> Familial renal glucosuria
FGFR2 -> Familial scaphocephaly syndrome
THPO, MPL, JAK2 -> Familial thrombocytosis
COL4A1 -> Familial vascular leukoencephalopathy
ROBO2, TNXB, SOX17 -> Familial vesicoureteral reflux
ASAH1, SOD2 -> Farber Lipogranulomatosis
BCHE -> Fasciculation, Benign
